Heart-Hand Syndrome, Slovenian Type
Homo sapiens, Rat Genome Database disease ontology annotations

Identifier: DOID:9003205
Parent terms: is a congenital heart disease; is a Congenital Hand Deformities; is a Laminopathies
Evidence codes: EXP inferred from experiment; IAGP association of genotype and phenotype

Genes annotated directly (1):
- LMNA (lamin A/C): EXP from CTD; IAGP from OMIM; IAGP from ClinVar PMID:10080180; 20 more
